TBet low Liver NK cell, liver
Homo sapiens, Human Reference Atlas ASCT+B tables

Located in: hepatic Lobule
Organ: liver
References: PMID:31333651, PMID:28289707, PMID:27798170; https://doi.org/10.3389/fimmu.2019.01502

Gene markers (2):
EOMES, TBX21

Protein markers (6):
- CD69 (CD69 molecule)
- CXCR6 (C-X-C motif chemokine receptor 6)
- EOMES (eomesodermin)
- ITGA1 (integrin subunit alpha 1)
- ITGAE (integrin subunit alpha E)
- NCAM1 (neural cell adhesion molecule 1)
